Organism: Mus musculus
Source: DIANA-TarBase v9

Targets supported by HITS-CLIP (33):
Abl2, Atp6v1a, Bcl2l11, Clint1, Ddx54, Dip2c, Dusp6, Elf2, Ezr, Fez2, Foxc1, Golph3, Gzmb, Id3, Idh1, Ikzf4, Kmt2d, Lars1, Lif, Map3k7, Mcm3, Npepps, Nr3c1, Pank3, Pdcd4,
Polr2l, Purb, Qtrt1, Sack1h, Slc2a9, Sptbn1, Tmpo, Vps13d

microRNA: mmu-miR-6957-5p
